Organism: Arabidopsis thaliana
Source: Gene Ontology annotations
Aspect: molecular function
Evidence codes: IBA biological aspect of ancestor; IEA electronic annotation; IGI genetic interaction

Genes annotated directly (5):
- APG3: enables, IGI with UniProtKB:P0A7I0 PMID:17450416; IEA
- AT1G18070: enables, IBA
- ERF1-1: enables, IGI with SGD:S000000347 PMID:15474304; IEA
- ERF1-2: enables, IGI with SGD:S000000347 PMID:15474304; IEA
- ERF1-3: enables, IGI with SGD:S000000347 PMID:15474304; IEA

Genes annotated directly: enables, IEA (6):
AT1G33330, AT1G56350, AT1G62850, AT2G47020, HCF109, PrfB3

GO term: translation release factor activity
Involved in catalyzing the release of a nascent polypeptide chain from a ribosome.
Identifier: GO:0003747
Parent terms: is a translation termination factor activity
Child terms with annotated genes: translation release factor activity, codon specific (7)
